Organism: Homo sapiens
Source: miEAA, NPInter mature

microRNAs (14):
hsa-miR-1226-3p, hsa-miR-1914-3p, hsa-miR-29a-3p, hsa-miR-29b-2-5p, hsa-miR-29c-3p, hsa-miR-3184-5p, hsa-miR-370-3p, hsa-miR-423-3p, hsa-miR-4278, hsa-miR-548c-3p, hsa-miR-596, hsa-miR-765, hsa-miR-767-3p, hsa-miR-921

microRNA set: ADAMTS7
